Organism: Homo sapiens
Source: DSigDB
Evidence: PubChem bioassay activity

Targets (5):
- NPSR1 (neuropeptide S receptor 1): Potency 15.8489 uM
- NPY1R (neuropeptide Y receptor Y1)
- NPY2R (neuropeptide Y receptor Y2)
- PTGER2 (prostaglandin E receptor 2)
- TDP1 (tyrosyl-DNA phosphodiesterase 1): Potency 1.4963 uM

Compound: misoprostol
